Disease: D-bifunctional protein deficiency
Species: Mus musculus
Database: Alliance of Genome Resources disease annotations
Description: A peroxisomal disease characterized by, in severe cases, infantile-onset of hypotonia, seizures, and abnormal facial features with most dying before age 2 years that has material basis in homozygous or compound heterozygous mutation in the HSD17B4 gene on chromosome 5q2.
Identifier: DOID:0090031
Synonyms: 17-BETA-HYDROXYSTEROID DEHYDROGENASE IV DEFICIENCY; DBP deficiency; PBFE DEFICIENCY; peroxisomal bifunctional enzyme deficiency
Parent terms: is a 17-beta hydroxysteroid dehydrogenase 3 deficiency; is a peroxisomal disease
Evidence codes: IEA electronic annotation; TAS traceable author statement

Associated genes (1):
- Hsd17b4 (hydroxysteroid (17-beta) dehydrogenase 4): implicated, TAS (Hsd17b4<tm1Baes>) PMID:10748062; TAS (Hsd17b4<tm1Baes>) PMID:15769750 | implicated via orthology, IEA based on HSD17B4 (Hsa)
